Organism: Homo sapiens
Source: Harmonizome dataset Pathway Commons Protein-Protein Interactions
Set type: interacting protein
Association: protein-protein associations from low-throughput or high-throughput protein-protein interaction data
Measurement: association by data aggregation

Genes (236):
ACAD11, ACTB, ACTN1, ACTN3, ACTR3, AKAP9, ALPI, ANAPC5, ANKFY1, ANKRD28, ANKRD44, ANKRD52, AP1G1, AP2A1, ARPC2, ASB2, ATG2A, BICD2, BORA, BRD8, BTN1A1, CCAR1, CCDC106, CDC16, CDC5L,
CEP97, CGN, CHM, CLASP2, CLCF1, CNN1, COPB2, COPG2, CPNE4, CPSF6, CPT1A, CTNNB1, CTTN, CWC15, CWC27, DCTN1, DCTN2, DCTPP1, DDX39A, DDX3X, DDX41, DDX50, DISC1, DLGAP4, DNTTIP1,
DYNC1I1, EDC4, EEF1A2, EPB41L5, ESR1, ESR2, FABP3, FAM120A, FIP1L1, FLG, FLNB, FLNC, FMR1, FTSJ3, GFAP, GIGYF1, GNB3, GNL2, GNL3, GOLGA3, GOLGA4, GSK3A, GSK3B, GSN, GSPT1,
GTF3C1, GTF3C3, GTF3C4, GTF3C5, GTPBP4, H1-2, HCFC1, HCFC2, HEATR4, HP1BP3, HR, HSPA6, HSPA8, HTATSF1, KATNAL2, KHDRBS1, KRI1, LAD1, LARP1, LAS1L, LONP1, LPL, LRRC1, LRRC59, LYAR,
MAPK14, MED1, MED12, MED13, MED14, MED16, MED17, MED23, MED24, MED27, MED4, MIDEAS, MRPL44, MRPL45, MRPS15, MRPS2, MRPS21, MRPS22, MRPS27, MRPS31, MRPS5, MRPS9, MTA2, MYBBP1A, MYL6,
MYLK2, MYO1C, MYO3B, NAT10, NBPF8, NCBP1, NCOA3, NIN, NOP56, NRIP1, NUP205, OSBPL6, PABPC1L, PABPC3, PABPC5, PBRM1, PELP1, PES1, PIK3R4, PKP3, PLK1, PPP6R2, PRDX3, PRDX4, PREPL,
PRKDC, PRKRA, PROSER2, PRPF31, PRPH, PRRC2C, PSMD1, PTCD3, PTHLH, RAB6A, RACK1, RALY, RBM10, RBM14, RBM25, RBM43, RBM47, RBMXL2, RGPD4, RMDN3, RPF2, RPL13AP3, RPL17, RPL18A, RPL23,
RPL23A, RPL29, RPL32, RPL36, RPL36AL, RPL3L, RPL7, RPL7A, RPLP0, RPS11, RPS13, RPS16, RPS18, RPS24, RPS25, RPS26, RPS27L, RPS3, RPS4X, RPS4Y1, RPS6, RPS7, RPS9, RRBP1, RRP12,
RTCB, SCN1A, SERBP1, SF3A1, SF3B3, SIN3A, SIPA1L2, SLC7A6, SLX4IP, SMARCA5, SMARCC2, SMC1A, SMN2, SMTN, SND1, SPAG9, SPRR1B, SRPX, SRSF2, SRSF5, SSR1, STAT3, SYNGAP1, TAF1, TAF15,
TCOF1, TEX10, THOC6, TMF1, TOGARAM1, TRIM24, TUBG1, VIM, WDCP, WDR18, WDR62

Gene list: BICD1
bicaudal D homolog 1 (Drosophila). This gene is one of two human homologs of Drosophila bicaudal-D. It has been implicated in COPI-independent membrane transport from the Golgi apparatus to the endoplasmic reticulum. Two alternative splice variants have been described. Other alternative splice variants that encode different protein isoforms have been described but their full-length nature has not been determined. [provided by RefSeq, Jul 2008] (NCBI Entrez Gene Database, 636)
Link: http://www.ncbi.nlm.nih.gov/gene/636
